antennal lobe glomerulus VM1
Drosophila melanogaster, Alliance of Genome Resources curated wild-type expression

Ventro-medial glomerulus of the adult antennal lobe. It lies at the posterior medioventral corner of the antennal lobe, medial to glomerulus VM6.

Identifier: FBbt:00003956
Synonyms: antennal glomerulus VM1
Parent terms: is a adult olfactory antennal lobe glomerulus

Genes expressed here (3):
- Ir76b (Ionotropic receptor 76b): (adult stage, in situ reporter) PMID:21940430
- Ir92a (Ionotropic receptor 92a): (adult stage, in situ reporter) PMID:21940430
- Or47b (Odorant receptor 47b): (adult stage, in situ reporter) PMID:12553914
